Organism: Danio rerio
Source: Gene Ontology annotations
Aspect: cellular component
Evidence codes: IBA biological aspect of ancestor

Genes annotated directly (2):
- timeless (timeless circadian clock): part of, IBA
- tipin (timeless interacting protein): part of, IBA

GO term: replication fork protection complex
A heterotrimeric replication-pausing complex conserved in eukaryotes and associated with the replication fork; the complex stabilizes stalled replication forks and is thought to be involved in coordinating leading- and lagging-strand synthesis and in replication checkpoint signaling. Required for maximal fork speed both in vivo and in vitro.
Identifier: GO:0031298
Synonyms: fork pausing complex; FPC
Parent terms: is a nuclear protein-containing complex; part of nuclear replication fork
